GO term: L-ornithine transaminase activity
Species: Xenopus tropicalis
Database: Gene Ontology annotations
Description: Catalysis of the reaction: a 2-oxocarboxylate + L-ornithine = L-glutamate 5-semialdehyde + an L-alpha-amino acid.
Identifier: GO:0004587
Synonyms: ornithine aminotransferase activity; ornithine-oxo-acid aminotransferase activity
Parent terms: is a transaminase activity
Aspect: molecular function
Evidence codes: IBA biological aspect of ancestor; IEA electronic annotation

Genes annotated directly (1):
- oat (ornithine aminotransferase): enables, IEA; IBA
